Organism: Homo sapiens
Source: miEAA, NPInter mature

microRNAs (1):
- hsa-miR-106a-3p

microRNA set: RP11-660L16.2
